Organism: Homo sapiens
Source: Harmonizome dataset GO Biological Process Annotations 2015
Set type: biological process

Genes (680):
ABL1, ABRAXAS1, ACD, ACHE, ACIN1, ACTL6A, ACTR5, ACTR8, ADRA1D, ADRA2A, AICDA, AIFM1, AKAP8, ALKBH1, ALKBH2, ALKBH3, ALYREF, ANXA1, AP5S1, AP5Z1, APBB1, APEX1, APEX2, APLF, APOBEC1,
APOBEC2, APOBEC3C, APOBEC3F, APOBEC3G, APOBEC3H, APTX, ASCC3, ASF1A, ASTE1, ASZ1, ATF7IP, ATM, ATP23, ATR, ATRIP, ATRX, ATXN3, AXIN2, BABAM1, BABAM2, BACH1, BANF1, BARD1, BATF, BAZ1A,
BAZ1B, BAZ2A, BCCIP, BCL11B, BLM, BRCA1, BRCA2, BRCC3, BRIP1, BTG2, CASP3, CCDC88A, CCN2, CCNB1IP1, CCNE1, CCNE2, CCNH, CCNO, CD40LG, CDC14B, CDC25A, CDC25C, CDC34, CDC45, CDC5L,
CDC6, CDC7, CDCA5, CDK1, CDK2, CDK2AP1, CDK7, CDK9, CDKN2D, CDT1, CECR2, CENPF, CEP164, CETN2, CHAF1A, CHAF1B, CHD1L, CHEK1, CHEK2, CHMP1A, CHRAC1, CHRNA4, CHTF18, CIB1, CINP,
CLSPN, CNOT12, CRY1, CRY2, CSNK1D, CTC1, CTCF, CTCFL, CUL4A, CUL4B, CYCS, DBF4, DCAF1, DCLRE1A, DCLRE1B, DCLRE1C, DDB1, DDB2, DDX1, DFFA, DFFB, DICER1, DKC1, DMAP1, DMC1,
DNA2, DNAJA3, DNAJC2, DNASE1, DNASE1L1, DNASE1L2, DNASE1L3, DNASE2, DNASE2B, DNMT1, DNMT3A, DNMT3B, DNMT3L, DNTT, DSCC1, DTD1, DTL, DTX3L, DUT, E4F1, EEPD1, EGF, EHMT1, EHMT2, EID3,
EME1, EME2, EMSY, ENDOG, ENDOV, EPC2, ERCC1, ERCC2, ERCC3, ERCC4, ERCC5, ERCC6, ERCC6L2, ERCC8, ERN2, ESCO2, EXO1, EXO5, EXOG, EXOSC3, EXOSC4, EXOSC5, EXOSC6, EYA1, EYA2,
EYA3, EYA4, EZH2, FAAP100, FAAP20, FAAP24, FAM111A, FAN1, FANCA, FANCB, FANCC, FANCD2, FANCE, FANCF, FANCG, FANCI, FANCL, FANCM, FBH1, FBXO6, FEN1, FHIT, FKBP6, FOS, FOXL2,
FOXM1, FTO, FYRD1, FZR1, GADD45A, GATAD2A, GEN1, GIN1, GINS1, GINS2, GINS3, GINS4, GLRX2, GMNC, GNAS, GPER1, GTF2H1, GTF2H3, GTF2H4, GTF2H5, H1-0, H1-7, H2AC25, H2AX, H3-4,
HELB, HELLS, HELQ, HEMK1, HERC2, HINFP, HLTF, HMGA2, HMGB1, HMGB2, HMGB3, HMGN1, HSPD1, HUS1, HUS1B, HUWE1, IGF1, IGFBP4, IGHMBP2, ING4, ING5, INIP, INO80, INO80B, INO80C,
INO80D, INO80E, INTS3, ISG20, JMY, KASH5, KAT5, KAT7, KCTD13, KDM1B, KDM2A, KIF22, KIN, KLHDC3, KMT2A, KMT2E, KPNA1, KPNA2, KPNB1, KRABD2, LEF1, LIG1, LIG3, LIG4, LIN9,
LONP1, LRWD1, MAD2L2, MAEL, MARF1, MBD4, MC1R, MCM10, MCM2, MCM3, MCM3AP, MCM4, MCM5, MCM6, MCM7, MCM8, MCM9, MCMBP, MCMDC2, MCRS1, MDC1, MEI4, MEIOB, MEN1, MGME1,
MGMT, MLH1, MLH3, MMS19, MMS22L, MNAT1, MND1, MORF4L1, MORF4L2, MPG, MRE11, MSH2, MSH3, MSH4, MSH5, MSH6, MTA1, MTA2, MTOR, MTRR, MUM1, MUS81, MUTYH, MYBBP1A, MYO18A,
NABP1, NABP2, NAP1L1, NASP, NBN, NCAPD2, NCAPD3, NCAPG, NCAPG2, NCAPH, NCAPH2, NCOA6, NEIL1, NEIL2, NEIL3, NEXMIF, NFIA, NFIB, NFIC, NFIX, NFRKB, NHEJ1, NME1, NOL8, NONO,
NPM1, NSMCE1, NSMCE2, NSMCE3, NSMCE4A, NT5E, NT5M, NTHL1, NUDT1, NUP98, NUSAP1, NYNRIN, OGG1, ORC1, ORC2, ORC3, ORC4, ORC5, ORC6, OTUB1, PALB2, PARP1, PARP2, PARP3, PARP4,
PARP9, PARPBP, PAXIP1, PAXX, PCLAF, PCNA, PDGFB, PHB1, PHF13, PICK1, PIF1, PINX1, PIWIL2, PIWIL4, PLD6, PMS1, PMS2, PNKP, POLA1, POLA2, POLB, POLD1, POLD2, POLD3, POLD4,
POLE, POLE2, POLE3, POLE4, POLG, POLG2, POLH, POLI, POLK, POLL, POLM, POLN, POLQ, POLR2A, POLR2B, POLR2C, POLR2D, POLR2E, POLR2F, POLR2G, POLR2H, POLR2I, POLR2J, POLR2K, POLR2L,
POT1, PPIA, PPP5C, PRDM9, PRIM1, PRIM2, PRIMPOL, PRKDC, PRM1, PRM2, PRMT6, PRMT7, PRPF19, PSMC3IP, PSMD14, PSME4, PTGES3, PTMS, PTTG1, PURA, RAD1, RAD17, RAD18, RAD21, RAD21L1,
RAD23A, RAD23B, RAD50, RAD51, RAD51AP1, RAD51B, RAD51C, RAD51D, RAD52, RAD54B, RAD54L, RAD9A, RAD9B, RAG1, RAG2, RAN, RBBP4, RBBP7, RBBP8, RBMS1, RBPJ, RBX1, RDM1, REC114, REC8,
RECQL, RECQL4, RECQL5, REPIN1, REV1, REV3L, RFC1, RFC2, RFC3, RFC4, RFC5, RFWD3, RHNO1, RLF, RMI1, RMI2, RNASEH1, RNASEH2A, RNF168, RNF212, RNF8, RPA1, RPA2, RPA3, RPA4,
RPAIN, RPS27A, RPS27L, RPS3, RRM1, RRM2, RRM2B, RTEL1, RUVBL1, RUVBL2, SCAND3, SEM1, SESN2, SET, SETD2, SETMAR, SETX, SFPQ, SFR1, SHPRH, SIN3A, SIRT1, SLBP, SLC25A33, SLC30A9,
SLC50A1, SLX4, SMARCA1, SMARCA4, SMARCA5, SMARCAD1, SMARCAL1, SMARCB1, SMC1A, SMC2, SMC3, SMC4, SMC5, SMC6, SMG1, SMG6, SMUG1, SP100, SPATA22, SPHAR, SPIDR, SPO11, SPRTN, SRPK1, SSBP1,
SSRP1, STN1, STRA13, STRA8, STUB1, SUMO1, SUPT16H, SUPT5H, SUPV3L1, SWAP70, SWI5, SWSAP1, SYCE3, SYCP1, TAOK1, TAOK3, TATDN1, TATDN2, TATDN3, TCEA1, TCF3, TCF7, TCF7L2, TDG, TDP1,
TDP2, TDRD1, TDRD12, TDRD5, TDRD9, TDRKH, TEFM, TENT4A, TENT4B, TEP1, TERF1, TERF2, TERF2IP, TERT, TET1, TET2, TET3, TEX11, TEX12, TFAM, TFPT, THAP9, THOC1, TICRR, TINF2,
TIPIN, TK1, TK2, TNFAIP1, TNP1, TONSL, TOP1, TOP1MT, TOP2A, TOP2B, TOP3A, TOP3B, TOPBP1, TP53, TP53BP1, TP73, TRDMT1, TREX1, TREX2, TRIM28, TRIP12, TRIP13, TRRAP, TSN, TSSK6,
TTC5, TTN, TWNK, TYMP, UBA52, UBB, UBC, UBE2A, UBE2B, UBE2D3, UBE2N, UBE2NL, UBE2T, UBE2U, UBE2V2, UBE2W, UBR5, UCHL5, UHRF1, UIMC1, UNG, UPF1, USP1, USP10, USP28,
USP3, USP47, USP7, UVRAG, UVSSA, VCP, VRTN, WDR33, WDR48, WRN, WRNIP1, XAB2, XPA, XPC, XRCC1, XRCC2, XRCC3, XRCC4, XRCC5, XRCC6, XRN2, YY1, ZBTB32, ZFP57, ZFYVE26,
ZNF830, ZPR1, ZRANB3, ZSCAN4, ZSWIM7

Set: dna metabolic process
Any cellular metabolic process involving deoxyribonucleic acid. This is one of the two main types of nucleic acid, consisting of a long, unbranched macromolecule formed from one, or more commonly, two, strands of linked deoxyribonucleotides. (Gene Ontology, GO_0006259)
Link: http://amigo.geneontology.org/amigo/term/GO:0006259
